GOBP_INTERMEDIATE_FILAMENT_BUNDLE_ASSEMBLY
Mus musculus, MSigDB 2026.2.Mm, GO biological process

intermediate filament bundle assembly

Exact source: GO:0045110

Members (9):
Krt17, Bbln, Nefl, Nefm, Pkp1, Krt14, Eppk1, Pkp2, Nefh
